Organism: Homo sapiens
Source: Harmonizome dataset PFOCR Pathway Figure Associations 2024
Set type: pathway
Association: protein-pathway associations extracted from figures in published literature
Measurement: association by literature curation

Genes (11):
- ABCA1 (ATP binding cassette subfamily A member 1)
- ABCG1 (ATP binding cassette subfamily G member 1)
- BCR (BCR activator of RhoGEF and GTPase)
- BTK (Bruton tyrosine kinase)
- CD19 (CD19 molecule)
- HMGCR (3-hydroxy-3-methylglutaryl-CoA reductase)
- IFITM3 (interferon induced transmembrane protein 3)
- MTOR (mechanistic target of rapamycin kinase)
- MYD88 (MYD88 innate immune signal transduction adaptor)
- SRC (SRC proto-oncogene, non-receptor tyrosine kinase)
- SYK (spleen associated tyrosine kinase)

Set: PMC11347096__F3
Cholesterol metabolism is necessary to defend against foreign antigens (Pathway Figure Optical Character Recognition, )
Study: PMC11347096
Link: https://pfocr.wikipathways.org/figures/PMC11347096__F3.html
